ROCK1
Homo sapiens, Harmonizome dataset PhosphoSitePlus Substrates of Kinases

Rho-associated, coiled-coil containing protein kinase 1. This gene encodes a protein serine/threonine kinase that is activated when bound to the GTP-bound form of Rho. The small GTPase Rho regulates formation of focal adhesions and stress fibers of fibroblasts, as well as adhesion and aggregation of platelets and lymphocytes by shuttling between the inactive GDP-bound form and the active GTP-bound form. Rho is also essential in cytokinesis and plays a role in transcriptional activation by serum response factor. This protein, a downstream effector of Rho, phosphorylates and activates LIM kinase, which in turn, phosphorylates cofilin, inhibiting its actin-depolymerizing activity. [provided by RefSeq, Jul 2008] (NCBI Entrez Gene Database, 6093)

Link: http://www.ncbi.nlm.nih.gov/gene/6093
Set type: kinase
Association: substrate-kinase associations from low-throughput or high-throughput phosphoproteomics data
Measurement: association by data aggregation

Genes (31):
ADD1, ARHGAP24, ARHGAP35, CNN3, DAPK3, DES, DIAPH3, DPYSL2, EZR, FHOD1, GFAP, H3C1, LIMK1, LIMK2, MAPK8IP3, MARCKS, MSN, MYL12B, MYL9, PARD3, PFN1, PPP1R12A, PPP1R12B, PTEN, PTK2,
RDX, RND3, SLC9A1, SOX9, TIAM2, VIM
